Phenotype: Clitoral hypertrophy
Species: Homo sapiens
Database: Human Phenotype Ontology gene annotations
Description: Hypertrophy of the clitoris.
Identifier: HP:0008665
Synonyms: Clitoral enlargement; Clitoromegaly; Enlarged clitoris; Hypertrophic clitoris; Prominent clitoris
Parent terms: is a Increased size of the clitoris

Genes with this phenotype in their diseases (69):
- PEX1 (peroxisomal biogenesis factor 1): peroxisome biogenesis disorder 1A (Zellweger) (OMIM:214100); Zellweger syndrome (ORPHA:912, frequent)
- PEX13 (peroxisomal biogenesis factor 13): Zellweger syndrome (ORPHA:912, frequent)
- ORC1 (origin recognition complex subunit 1): Meier-Gorlin syndrome 1 (OMIM:224690); Ear-patella-short stature syndrome (ORPHA:2554, frequent)
- MAP3K1 (mitogen-activated protein kinase kinase kinase 1): 46,XY sex reversal 6 (OMIM:613762, 1/17); 46,XY partial gonadal dysgenesis (ORPHA:251510, very frequent)
- PEX14 (peroxisomal biogenesis factor 14): Zellweger syndrome (ORPHA:912, frequent)
- HSD3B2 (hydroxy-delta-5-steroid dehydrogenase, 3 beta- and steroid delta-isomerase 2): Congenital adrenal hyperplasia due to 3-beta-hydroxysteroid dehydrogenase deficiency (ORPHA:90791, frequent)
- KAT6B (lysine acetyltransferase 6B): Genitopatellar syndrome (ORPHA:85201, very frequent); genitopatellar syndrome (OMIM:606170, 5/6)
- HSD17B3 (hydroxysteroid 17-beta dehydrogenase 3): 46,XY difference of sex development due to 17-beta-hydroxysteroid dehydrogenase 3 deficiency (ORPHA:752, very frequent)
- WWOX (WW domain containing oxidoreductase): 46,XY partial gonadal dysgenesis (ORPHA:251510, very frequent)
- PEX16 (peroxisomal biogenesis factor 16): Zellweger syndrome (ORPHA:912, frequent)
- ARID1B (AT-rich interaction domain 1B): Coffin-Siris syndrome 1 (OMIM:135900, 1/5)
- BSCL2 (BSCL2 lipid droplet biogenesis associated, seipin): congenital generalized lipodystrophy type 2 (OMIM:269700)
- PEX19 (peroxisomal biogenesis factor 19): Zellweger syndrome (ORPHA:912, frequent)
- GAD1 (glutamate decarboxylase 1): developmental and epileptic encephalopathy 89 (OMIM:619124, 1/5)
- CDC45 (cell division cycle 45): Meier-Gorlin syndrome 7 (OMIM:617063, 1/8); Ear-patella-short stature syndrome (ORPHA:2554, frequent)
- PEX10 (peroxisomal biogenesis factor 10): Zellweger syndrome (ORPHA:912, frequent)
- DONSON (DNA replication fork stabilization factor DONSON): Meier-Gorlin syndrome 10 (OMIM:621528, 1/1)
- POR (cytochrome p450 oxidoreductase): Antley-Bixler syndrome with genital anomalies and disordered steroidogenesis (OMIM:201750, 1/3)
- GATA4 (GATA binding protein 4): 46,XY partial gonadal dysgenesis (ORPHA:251510, very frequent)
- SRY (sex determining region Y): 46,XX sex reversal 1 (OMIM:400045); 46,XY partial gonadal dysgenesis (ORPHA:251510, very frequent)
- SOX9 (SRY-box transcription factor 9): 46,XY partial gonadal dysgenesis (ORPHA:251510, very frequent)
- AGPAT2 (1-acylglycerol-3-phosphate O-acyltransferase 2): congenital generalized lipodystrophy type 1 (OMIM:608594)
- VAMP7 (vesicle associated membrane protein 7): 46,XY partial gonadal dysgenesis (ORPHA:251510, very frequent)
- NDUFB11 (NADH:ubiquinone oxidoreductase subunit B11): linear skin defects with multiple congenital anomalies 1 (OMIM:309801); Microphthalmia with linear skin defects syndrome (ORPHA:2556, occasional)
- TOP2B (DNA topoisomerase II beta): B-cell immunodeficiency, distal limb anomalies, and urogenital malformations (OMIM:609296, 2/4)
- HCCS (holocytochrome c synthase): linear skin defects with multiple congenital anomalies 1 (OMIM:309801); Microphthalmia with linear skin defects syndrome (ORPHA:2556, occasional)
- NR0B1 (nuclear receptor subfamily 0 group B member 1): 46,XY partial gonadal dysgenesis (ORPHA:251510, very frequent)
- UBR1 (ubiquitin protein ligase E3 component n-recognin 1): Johanson-Blizzard syndrome (OMIM:243800)
- CEP152 (centrosomal protein 152): Seckel syndrome 5 (OMIM:613823, 2/3)
- FIG4 (FIG4 phosphoinositide 5-phosphatase): Yunis-Varon syndrome (ORPHA:3472, occasional)
- COX7B (cytochrome c oxidase subunit 7B): linear skin defects with multiple congenital anomalies 1 (OMIM:309801); Microphthalmia with linear skin defects syndrome (ORPHA:2556, occasional)
- TOE1 (target of EGR1, exonuclease): Pontocerebellar hypoplasia type 7 (ORPHA:284339, occasional)
- ATR (ATR checkpoint kinase): Seckel syndrome 1 (OMIM:210600)
- UBE3B (ubiquitin protein ligase E3B): oculocerebrofacial syndrome, Kaufman type (OMIM:244450); Oculocerebrofacial syndrome, Kaufman type (ORPHA:2707, occasional)
- PEX2 (peroxisomal biogenesis factor 2): peroxisome biogenesis disorder 5A (Zellweger) (OMIM:614866); Zellweger syndrome (ORPHA:912, frequent)
- INSR (insulin receptor): Rabson-Mendenhall syndrome (OMIM:262190); Donohue syndrome (ORPHA:508, frequent); Donohue syndrome (OMIM:246200, 1/1); 1 more
- ESCO2 (establishment of sister chromatid cohesion N-acetyltransferase 2): Roberts syndrome (ORPHA:3103, frequent); Roberts-SC phocomelia syndrome (OMIM:268300)
- PEX6 (peroxisomal biogenesis factor 6): Zellweger syndrome (ORPHA:912, frequent)
- DHCR7 (7-dehydrocholesterol reductase): Smith-Lemli-Opitz syndrome (ORPHA:818, frequent)
- GMNN (geminin DNA replication inhibitor): Ear-patella-short stature syndrome (ORPHA:2554, frequent)
- ATIC (5-aminoimidazole-4-carboxamide ribonucleotide formyltransferase/IMP cyclohydrolase): AICA-ribosiduria (ORPHA:250977, very frequent); AICA-ribosiduria (OMIM:608688, 1/1)
- AR (androgen receptor): Partial androgen insensitivity syndrome (ORPHA:90797, occasional)
- ORC4 (origin recognition complex subunit 4): Ear-patella-short stature syndrome (ORPHA:2554, frequent); Meier-Gorlin syndrome 2 (OMIM:613800)
- CACHD1 (cache domain containing 1): Davis-Wells syndrome (OMIM:621566, 1/1)
- CDT1 (chromatin licensing and DNA replication factor 1): Ear-patella-short stature syndrome (ORPHA:2554, frequent)
- NR5A1 (nuclear receptor subfamily 5 group A member 1): premature ovarian failure 7 (OMIM:612964, 2/9); 46,XY sex reversal 3 (OMIM:612965, 1/4); 46,XX sex reversal 4 (OMIM:617480, 1/6); 1 more
- PEX12 (peroxisomal biogenesis factor 12): Zellweger syndrome (ORPHA:912, frequent)
- FGFR2 (fibroblast growth factor receptor 2): bent bone dysplasia syndrome 1 (OMIM:614592, 3/3); FGFR2-related bent bone dysplasia (ORPHA:313855, very frequent)
- ZFPM2 (zinc finger protein, FOG family member 2): 46,XY partial gonadal dysgenesis (ORPHA:251510, very frequent)
- CYP11B1 (cytochrome P450 family 11 subfamily B member 1): congenital adrenal hyperplasia due to 11-beta-hydroxylase deficiency (OMIM:202010); Congenital adrenal hyperplasia due to 11-beta-hydroxylase deficiency (ORPHA:90795, frequent)
- ORC6 (origin recognition complex subunit 6): Ear-patella-short stature syndrome (ORPHA:2554, frequent); Meier-Gorlin syndrome 3 (OMIM:613803)
- RSPO1 (R-spondin 1): palmoplantar keratoderma-XX sex reversal-predisposition to squamous cell carcinoma syndrome (OMIM:610644)
- PPP1R12A (protein phosphatase 1 regulatory subunit 12A): genitourinary and/or brain malformation syndrome (OMIM:618820, 1/8)
- PEX11B (peroxisomal biogenesis factor 11 beta): Zellweger syndrome (ORPHA:912, frequent)
- TRAIP (TRAF interacting protein): Seckel syndrome 9 (OMIM:616777)
- PEX26 (peroxisomal biogenesis factor 26): Zellweger syndrome (ORPHA:912, frequent)
- VAC14 (VAC14 component of PIKFYVE complex): Yunis-Varon syndrome (ORPHA:3472, occasional)
- TALDO1 (transaldolase 1): transaldolase deficiency (OMIM:606003)
- PEX3 (peroxisomal biogenesis factor 3): Zellweger syndrome (ORPHA:912, frequent)
- CDC6 (cell division cycle 6): Ear-patella-short stature syndrome (ORPHA:2554, frequent)
- PEX5 (peroxisomal biogenesis factor 5): peroxisome biogenesis disorder 2A (Zellweger) (OMIM:214110); Zellweger syndrome (ORPHA:912, frequent)
- CD96 (CD96 molecule): C syndrome (OMIM:211750)
- CYP11A1 (cytochrome P450 family 11 subfamily A member 1): 46,XY difference of sex development-adrenal insufficiency due to CYP11A1 deficiency (ORPHA:168558, occasional); Inherited isolated adrenal insufficiency due to partial CYP11A1 deficiency (ORPHA:289548, occasional)
- WT1 (WT1 transcription factor): 46,XY partial gonadal dysgenesis (ORPHA:251510, very frequent)
- MED25 (mediator complex subunit 25): congenital cataract-microcephaly-nevus flammeus simplex-severe intellectual disability syndrome (OMIM:616449, 1/2)
- FDXR (ferredoxin reductase): Optic atrophy-ataxia-peripheral neuropathy-global developmental delay syndrome (ORPHA:543470, occasional); multiple mitochondrial dysfunctions syndrome 9B (OMIM:620887, 1/1)
- DHX37 (DEAH-box helicase 37): 46,XY partial gonadal dysgenesis (ORPHA:251510, very frequent)
- CCNQ (cyclin Q): syndactyly-telecanthus-anogenital and renal malformations syndrome (OMIM:300707, 3/7); Syndactyly-telecanthus-anogenital and renal malformations syndrome (ORPHA:140952, frequent)
- FRAS1 (Fraser extracellular matrix complex subunit 1): Fraser syndrome 1 (OMIM:219000)
